Relations of Homo sapiens ADAM23 in curated interaction databases, through Pathway Commons

ADAM23 interacts with ADAM11 (BioGRID) [PMID 33961781]; CANX (BioGRID) [PMID 35271311]; DISC1 (IntAct) [PMID 31413325]; DYRK1A (IntAct) [PMID 35914814]; ELAVL1 (BioGRID) [PMID 19322201]; FBXO2 (BioGRID) [PMID 33961781]; ITGAV (HPRD) [PMID 10749942]; ITGB3 (HPRD) [PMID 10749942]; PRNP (HPRD) [PMID 15146195]; YWHAZ (IntAct) [PMID 12589811].
ADAM23 is in a complex with ITGAV (CORUM) [PMID 10749942]; ITGB3 (CORUM) [PMID 10749942].